# RVH421 SKIN TenPx05

Organism: Homo sapiens
Source: Enrichr library CCLE Proteomics 2020
Set type: proteins with high abundance in a cell line or tissue by mass spectrometry
Resource: https://portals.broadinstitute.org/ccle

Genes (279):
ABCA13, ABCB11, ABCF2, ABL2, ACADL, ADPRH, AGA, AHCY, ALK, ANKS1A, ANKS1B, AP3M2, APOBEC3C, ARFGAP1, ARHGAP42, ARL5A, ARSA, ARSG, ASB6, ASGR1, ATG101, ATP6V0A4, ATP6V0D2, ATP6V1C1, ATP6V1C2,
ATP8A1, ATP8B2, ATXN10, BACE2, BAIAP2L2, BBS1, BCHE, BRAP, C2orf69, CA5B, CADM3, CAP2, CAPN8, CAPRIN2, CARD16, CCDC154, CCDC50, CCDC8, CD36, CDCA4, CDH12, CDIN1, CDKN1A, CDKN3, CERT1,
CHKB, CHORDC1, CHST6, CNEP1R1, CNTNAP3B, COL11A1, COL14A1, COL15A1, COL19A1, CST1, CST4, CSTB, CTSK, CYGB, CYP11A1, DAAM2, DCLK1, DCUN1D5, DCX, DHRSX, DIP2B, DLGAP4, DLL3, DNAJB5, DOCK3,
DUSP14, DUSP22, DUSP4, DYNC2H1, E4F1, EDEM1, EDNRB, EEF2KMT, ENDOD1, ETV1, EYA4, FABP7, FAM76B, FBXO7, FBXW5, FEZ2, FGGY, FHIP2B, FLT4, FNTA, FOXRED2, FZR1, GALNT5, GFRA2, GLO1,
GMIP, GMPR, GPR143, GSS, HELZ, HIKESHI, HK2, HLA-DMA, HLA-DQB2, HLA-DRB4, HLA-DRB5, HPS5, HSPH1, IER3IP1, IGLC2, IMPACT, KBTBD6, KCTD20, KIAA0930, KIAA1549L, KIF13A, KIF26A, KIF3B, KIF3C, KIFAP3,
KLHL15, KLHL22, LIPC, LPIN3, LRRFIP2, LY96, MAP1LC3A, MAP2K2, MAP6, MAPK1, MAPRE1, MED11, MEGF10, METTL9, MFSD12, MGAM, MIA, MIEF2, MINDY4, MLANA, MLH3, MMP1, MMP13, MTMR2, MYH3,
MYO3A, MYO5A, NAV3, NBEAL1, NEK3, NIBAN1, NOCT, NPC1L1, NPL, NPRL3, NRBP2, NUDT18, NUDT4, NUP50, OSBPL1A, OSBPL6, P2RX7, PAK1, PANK3, PBDC1, PDILT, PDZRN3, PFKM, PGM5, PICALM,
PIK3C3, PITPNM2, PLCB1, PLCG1, PLEKHJ1, PLEKHM1, PLXNB3, PLXNC1, PMM1, POU3F2, POU4F1, PPP2R1A, PPP2R2A, PRCP, PRMT7, PRR14L, PTAR1, PYCARD, PYGB, RAB3IL1, RAB7B, RABGGTA, RABGGTB, RALGPS2, RAP1GDS1,
RAP2A, RASSF3, RCAN3, RETSAT, RGL3, RHOQ, RIN3, RPS6KC1, RTL8C, RUBCNL, RWDD2B, RWDD3, S100A1, S100B, SAMD4A, SBF1, SCN3A, SDCBP, SEMA6B, SGIP1, SHC4, SLC12A9, SLC24A5, SLC35B4, SLC45A2,
SLX4, SMYD1, SNAP91, SNF8, SNRK, SNX10, SNX19, SNX25, SPINK1, SPINK5, SSH1, ST6GALNAC2, STAG3, STAU1, STK36, SYCP1, SYTL2, TBC1D16, TBC1D4, TBC1D7, TEX30, TFCP2, TIGAR, TIPRL, TMEM126A,
TMEM135, TMEM176B, TNFAIP3, TNFRSF13B, TNIP3, TPCN2, TRIM31, TRIM63, TRIM9, TSLIG3A, TTC5, TTYH2, TUSC1, TYR, TYRP1, TYW3, UBALD2, UBE2N, UBE2NL, UBL5, UVRAG, VPS25, XPO4, XYLB, YAP1,
ZDHHC14, ZFTA, ZFYVE16, ZYG11B
